Organism: Homo sapiens
Source: Harmonizome dataset PFOCR Pathway Figure Associations 2024
Set type: pathway
Association: protein-pathway associations extracted from figures in published literature
Measurement: association by literature curation

Genes (11):
- BAD (BCL2 associated agonist of cell death)
- BCR (BCR activator of RhoGEF and GTPase)
- CD19 (CD19 molecule)
- CD37 (CD37 molecule)
- GRB2 (growth factor receptor bound protein 2)
- MTOR (mechanistic target of rapamycin kinase)
- MYB (MYB proto-oncogene, transcription factor)
- RBL2 (RB transcriptional corepressor like 2)
- RHEB (Ras homolog, mTORC1 binding)
- SYK (spleen associated tyrosine kinase)
- TSC2 (TSC complex subunit 2)

Gene list: PMC11049046__F6
KEGG pathway of the PI3K-Akt signaling pathway with target genes of our known miRNAs shown in red stars and targets of novel miRNA NC_060925 (Pathway Figure Optical Character Recognition, )
Study: PMC11049046
Link: https://pfocr.wikipathways.org/figures/PMC11049046__F6.html
